Fibroblast growth factor-18 (FGF18)
Therapeutic Target Database, clinical trial target

Gene: FGF18
Synonyms: zFGF5; Fibroblast growth factor 18; FGF18
Class: Growth factor
Function: Plays an important role in the regulation of cell proliferation, cell differentiation and cell migration. Required for normal ossification and bone development. Stimulates hepatic and intestinal proliferation.

Drugs by highest clinical status
Phase 2: AS-902330 (modulator)
